Gene list: Coenzyme Q10 deficiency
Species: Homo sapiens
Database: Enrichr library Rare Diseases GeneRIF ARCHS4 Predictions
Set type: genes associated with a disease
Resource: https://www.ncbi.nlm.nih.gov/gene/about-generif

Genes (200):
AAMDC, AC004980.7, AC156455.2, ACAT1, ACP4, ACTA1, ACTL11P, ACTN2, ADPRHL1, ADSS1, AJM1, AK1, AMPD1, ANKRD2, ANKRD23, AP006285.1, AP006285.2, APOBEC2, ART3, ASB10, ASB11, ATP2A1, ATP5F1C, ATP5MC1, ATP5PF,
ATP5PO, BEST1, C10orf71, CA3, CACNA1S, CACNG1, CAND2, CASQ1, CFAP97D1, CFL2, CHRNB1, CIMAP1A, CIMAP1B, CKM, CKMT2, CMBL, CMYA5, COPS6, COQ8A, COX5A, COX5B, COX6A2, CSRP3, CTD-2521M24.13, DECR2,
DHRS7C, DMPK, DUSP13B, E4F1, ECH1, ECHS1, ECI2, EMC4, ENO3, FBP2, FBXO40, FHL1, FHL3, FITM1, FSD2, GAMT, GGCX, GSTT1, HCAR1, HJV, HYPK, IFFO1, IFT22, JMJD8, KAZALD1,
KBTBD12, KCNA7, KLHL31, KLHL33, KLHL38, LDB3, LDHD, LMOD2, LRRC14B, LRRC2, LRRC24, LRRC39, LYRM7, MB, MCRIP2, MICOS13, MLIP, MLST8, MRPL40, MRPL48, MRPS17, MSS51, MTFR1L, MYADML2, MYBPC1,
MYBPC2, MYF6, MYH2, MYH7, MYL3, MYLK2, MYOM1, MYOM2, MYOM3, MYOT, MYOZ1, MYOZ3, MYPN, NDUFA8, NDUFB10, NDUFB11, NDUFB6, NDUFS8, NDUFV2, NRAP, NT5C1A, NTN3, NUDT22, OR6L2P, P2RX5-TAX1BP3,
PANO1, PDHA1, PDLIM3, PEBP4, PERM1, PEX39, PFKM, PGAM2, PGM1, PHKG1, PHPT1, PHYH, PLIN5, PLPP7, PPDPFL, PPP1R3A, PRKN, PTGES3L, PYGM, RCE1, RP11-307A17.2, RP11-451G4.2, RPL3L, SCN4A, SGCA,
SGCG, SH3BGR, SIRT5, SLC25A4, SLC33A2, SLC36A2, SLC50A1, SLN, SMCO1, SMTNL1, SMTNL2, SMYD1, SNAPC5, SPAG7, SPRYD4, SRL, SRPK3, STAC3, STRC, STYXL2, SYNPO2L, SYPL2, TACC2, TCAP, TCEA3,
TCF23, TIGD5, TMEM143, TMEM14B, TMEM38A, TMEM52, TMOD4, TNNC1, TNNC2, TNNI2, TNNT1, TRDN, TRIM54, TRIM73, TXLNB, UQCR11, UQCRC1, UQCRFS1, UQCRQ, USHBP1, WFIKKN1, XIRP2, YIPF7, ZNF446, ZNHIT2
